Phenotype: abnormal spinal cord interneuron morphology
Species: Mus musculus
Database: Mouse Genome Informatics, Mammalian Phenotype annotations of single-gene genotypes
Description: any structural anomaly of neurons that exclusively interact with other neurons in the spinal cord
Identifier: MP:0004100
Parent terms: is a abnormal neuron morphology; is a abnormal spinal cord grey matter morphology
Child terms with annotated genes: abnormal dorsal interneuron morphology (5); abnormal ventral interneuron morphology (18)

Genes whose perturbation gives this phenotype (11):
- Chn1 (chimerin 1): Chn1<Gt714Lex>/Chn1<Gt714Lex> PMID:17785183
- Zc4h2 (zinc finger, C4H2 domain containing): Zc4h2<em1.1Yqd>/Y PMID:31336385
- Draxin (dorsal inhibitory axon guidance protein): Draxin<tm1Htnk>/Draxin<tm1Htnk> PMID:19150847
- Vit (vitrin): Vit<tm1Koth>/Vit<tm1Koth> PMID:25331329
- Pcdhg: Pcdhg<em5Rwb>/Pcdhg<em5Rwb> PMID:31877124; Pcdhg<em41Rwb>/Pcdhg<em41Rwb> PMID:31877124
- Isl1 (ISL1 transcription factor, LIM/homeodomain): Isl1<tm1Tmj>/Isl1<tm1Tmj> PMID:8565076
- Dmrt3 (doublesex and mab-3 related transcription factor 3): Dmrt3<tm1Hgc>/Dmrt3<tm1Hgc> PMID:22932389
- Vsx2 (visual system homeobox 2): Vsx2<tm1.1(DTA)Kash>/Vsx2<+> PMID:18940589
- Shh (sonic hedgehog signaling molecule): Shh<tm1Chg>/Shh<tm1Chg> PMID:11748151
- Cux2 (cut-like homeobox 2): Cux2<Gt(OST440231)Lex>/Cux2<Gt(OST440231)Lex> PMID:19542352
- Tk2 (thymidine kinase 2, mitochondrial): Tk2<tm1Mihi>/Tk2<tm1Mihi> PMID:18467430

Further genes annotated to more specific terms (18):
Ascl1, Dbx1, Evx1, Fuz, Gdf7, Gli2, Hhat, Ift122, Intu, Lbx1, Mbd4, Neurog2, Nkx6-1, Olig2, Pak4, Pax6, Rnf220, Tlx3
